RALYL
Homo sapiens, Enrichr library BioPlex 2017

Set type: proteins that physically interact with the named protein or belong to its complex
Resource: http://bioplex.hms.harvard.edu/

Genes (16):
- CCDC12 (coiled-coil domain containing 12)
- CCDC9 (coiled-coil domain containing 9)
- CDC40 (cell division cycle 40)
- CRNKL1 (crooked neck pre-mRNA splicing factor 1)
- ESS2 (ess-2 spliceosome associated protein)
- ISY1 (ISY1 spliceosome associated protein)
- PNN (pinin, desmosome associated protein)
- PPIE (peptidylprolyl isomerase E)
- PRKRA (protein activator of interferon induced protein kinase EIF2AK2)
- RALY (RALY heterogeneous nuclear ribonucleoprotein)
- RBM22 (RNA binding motif protein 22)
- SKA2 (spindle and kinetochore associated complex subunit 2)
- TRAF7 (TNF receptor associated factor 7)
- XAB2 (XPA binding protein 2)
- YTHDC1 (YTH N6-methyladenosine RNA binding protein C1)
- ZC3H14 (zinc finger CCCH-type containing 14)
